Gene set: NCC010
Species: Homo sapiens
Database: Harmonizome dataset COSMIC Cell Line Gene Mutation Profiles
Description: cell line derived from -666 (Catalogue of Somatic Mutations In Cancer)
Set type: cell line
Association: gene-cell line associations by mutation of gene in cell line
Measurement: gene mutation by data aggregation

Genes (639):
PTPN22, PCDH15, ADGRE1, VPS41, FAM86B1, MYH2, NPTX2, DOP1A, TBX20, PLEKHG2, KIAA1549, CDH12, DIS3, ZNF18, AHNAK, OR6B1, CACNA1D, MUC17, MAP3K11, NCBP2, TET3, ZNF536, BAAT, PROX1, FIS1,
CTCFL, MAPK7, PELP1, ATXN10, NAPSB, VWA3A, TBC1D24, C4B, DCAF15, GBF1, FBXW10, PCNX2, MMP21, PTGS1, SERINC4, KCNJ11, APC, PCDHGA5, HDAC9, SLC9A6, GALNT16, PRDM16, NUMB, ZBTB24, EPX,
RFX6, CACUL1, PDZRN4, SOX10, AHDC1, ASIC3, PROM2, SENP6, ANXA2, GPRASP1, VPS13B, KLF11, NOD1, SMARCE1, VSIG4, ARFGEF2, MIOS, OR1S1, TMEM203, APC2, TAS2R7, STON2, CCR7, CERS1, OBSCN,
TCEA1, ATP6V0A2, ZIM2, COL5A1, TSC2, PIK3CG, EAF2, DOCK6, ZNRF3, CNTNAP4, CACNA1A, CACNA1C, D2HGDH, PIWIL3, AUTS2, THSD4, KRTAP10-2, GNAI2, SMG9, FRA10AC1, POLR3G, MAN2B1, MEX3D, CDH8, CARMIL3,
FREM3, RIPOR1, GNAO1, NIPBL, FRG1BP, MST1R, PAXIP1, EXOC3L2, XIRP2, DLG5, ZFHX2, FMO4, OTOR, SPIRE2, APPL2, VCAN, ARHGAP45, NXPE4, SVEP1, MAP1A, NPC1, TSPAN10, TAS2R38, CDC20, ZMAT1,
ASL, NEIL1, COG1, NISCH, SPTLC3, RYR1, MERTK, KCTD8, ARVCF, ZNF605, IRF6, CSMD2, FOXF2, SMG1, ZNF799, FGFR1, DKKL1, TBCE, GDF5, STARD3, FMN1, ANKS1B, POLRMT, EYS, LUZP1,
BRD1, USP21, PSMC1, SLC4A10, DYNC2H1, KRT16, PSKH1, GABRA3, DMBT1, SPHKAP, IL13, FMNL1, PKD1L1, SPEG, ABCA9, INTS3, WWC1, ADAMTS12, ZNF765, NEB, NKAPL, ADAM7, KRT79, GBA2, CRX,
SEZ6L, ZNF395, RIC3, APBA1, IL1RAP, LILRB3, CHIT1, MTHFSD, CR1L, FHL5, PRB4, SYCP3, GABRD, MAS1L, GDF5-AS1, ATP10B, TNRC18, ZNF598, BAZ2B, PLSCR3, PTPRK, SPDYC, NOC2L, MTOR, RASSF2,
SCN5A, AUNIP, ANKAR, COL6A3, WDR59, NOTCH2, DOCK2, GPAT2, TACC1, REEP6, MUC4, CYP1A1, TTN, IKZF2, NUDT12, CLEC5A, BAHCC1, LDHB, NCAPH2, SORL1, IRS1, GEMIN5, OR52A1, RICTOR, ZNF160,
NRXN2, CLIC2, KLHL3, RRAS, NAALAD2, TTYH1, CAMTA2, DUSP15, FAM193B, HNF1B, SV2A, PAFAH2, C8B, PDP1, C4A, MEFV, LAMB3, NRN1L, RGS20, GPLD1, MYBPHL, POLE, ACADSB, PTPRZ1, FAM47C,
ALG8, EPPK1, ENTR1, CHCHD3, AREG, P2RX7, PPA2, IVD, TRAF3IP3, SF3B2, CBFA2T3, TBC1D2, ZNF721, ANO1, CLK3, FAM162B, CEP350, PSG4, DEPDC5, SEC61A1, FOCAD, MME, SMIM43, DPP3, CDK11B,
DPP4, KRTAP1-5, ZNF304, CEP104, GOLIM4, OR6C75, OR4F5, BNIPL, CACNA1S, SPTA1, C2CD3, TRANK1, ABCA4, RNF216, SCN11A, SEPTIN9, LAMC2, NBPF20, NLRX1, ADGRA2, GPR153, TRIM4, MYOM1, MUC12, CD1B,
ERBB4, ZDBF2, NPRL3, SERINC5, ALDOB, RGS19, TMEM54, TEX10, FBRS, RAD23A, IFNA8, KRT6C, RAPGEF5, CACNA1I, YWHAH, MKI67, KCNB1, BAG4, ST8SIA2, DIAPH1, MAPK8IP1, ALDH3B2, IMPDH1, KIAA1671, CD2,
CYP11B2, POM121C, GATM, GABRB2, ATP10D, MRPL41, MYOF, ZNF92, NAT2, ATF3, ICE1, ZKSCAN3, PKD1L2, MAPK8IP3, LRRK2, TUBA3C, GPR107, AKR1E2, ABCB8, SNX32, PCDHB18P, DCHS1, TRIM73, EPHA8, DTWD1,
F8, SSX2IP, MAP6, SHISA7, FNDC7, FMNL2, POLQ, ZNF486, SLC26A6, ZBTB16, AKAP9, POM121, PTBP3, CCDC40, DCTN2, F2, SCRN2, LRRC57, ZNF202, KLB, REL, STAT5A, SORBS2, BLID, PNLIPRP1,
MEGF9, ATXN7L1, GJC3, CTSO, LILRA4, PRMT8, CERK, N4BP2L2, VWDE, H1-6, VCPIP1, MAGEE1, NAIF1, NOMO1, STAMBP, OTC, HERC2, KIFC2, STXBP1, RIMBP2, TUT1, NCAM2, MANSC1, YDJC, SHANK2,
ZMYM3, TMEM225, FDXR, MUC5AC, SYNE1, GALNT13, SETDB1, VWA5B2, ZNF99, OR4A47, SERPINA6, CLCN2, ZNF680, EFHC2, CPS1, FKBP15, NEURL1, SLC24A1, TTK, OR4C6, ZDHHC6, ZNF335, HLA-C, ABCD3, SPG11,
CCDC74B, CCT7, PSRC1, DAPK1, XYLB, PDZD7, RINL, UPF1, SIDT2, GRID2, GAB1, ARL11, OR2AE1, ZBED2, SIK3, FBXO36, HOXC13, CTSA, KIF26B, THBS4, FBXW7, ZSCAN5DP, CNTRL, DNAH14, SZT2,
NOD2, HSH2D, CAMTA1, PCDH10, CLEC2D, SIM1, PCDHB13, TRIM66, TNRC6C, ZNF320, ALDH1L1, ADAMTS16, DMD, ING3, WDR90, DYRK1B, SCUBE1, HTR1B, NAPSA, DGKQ, CRHR1, SLC26A11, TAF1L, TCHHL1, SEPSECS,
CELSR3, CHFR, GJC2, CFTR, SLC6A17, OSMR, HIVEP3, EXOC6B, EDA, CORIN, PRAMEF1, SERTAD1, ITIH4, WDR91, USP13, CRACD, ZNF571, METTL23, LARP1, PKHD1, ELOA2, SH3TC1, PROZ, GNPDA2, MUC5B,
HHLA1, TYMP, SCGN, MEF2A, PIK3CD, PTPRS, TAF3, FAM9B, SORD, AKR1C2, GLIS3, MTTP, NELL1, CCDC74A, MAN2B2, PKNOX2, CACHD1, CP, ASB10, SCRIB, GABRR2, IPO5, PMFBP1, PBRM1, DCHS2,
ARMC2, PKD1, KRT31, MORF4L1, KCNH3, TJAP1, MGAT1, PI4KA, TGM6, SYNPO, GJB5, LRP2, ABCA8, CLSPN, DAO, MFRP, LCE5A, ANKRD39, NFRKB, MAP10, NSMCE1, MINDY4, DNAH7, NID1, GPN3,
HMGXB3, TNR, TBC1D9B, TAS2R30, PAMR1, GRM6, F11, ZNF665, ABCC8, FRS2, SLC12A7, LRRC52, USH2A, HNF1A, CLCN7, VHL, MDN1, TRDN, NRP2, DUOX2, LTB4R2, FGFRL1, INTS5, TSPYL5, RELB,
NUMA1, HIF1A, OR7E5P, MICAL3, RNF38, FBN1, CHIA, FREM2, HYDIN, TMCO4, BNC1, SOCS5, AP3M1, LRRC38, ZFHX3, FLG, DIAPH3, H2BC9, POU2F2, UBR3, SLC13A1, ITGA7, ZNF44, CCNDBP1, JADE1,
KIAA1217, PAM, PRR16, SETD5, MUC6, AGAP6, PARP4, ISYNA1, DNTT, HMCN1, ITGA4, CYP2B6, RSL24D1, SOX13, COPS2, RGPD4, LRCH3, PTGS2, ARL4AP1, ZNF253, PUS7, KANK1, UNC80, TCHH, LSM4,
FBXL19, OR13C5, GSE1, NSUN7, TRPM8, NR1I3, TSPAN17, SNRPA1, PEG3, TAS2R5, OSBPL9, RNASEL, CRYBG3, ZC3H11A
